# multi-pass translocon complex

Organism: Danio rerio
Source: Gene Ontology annotations
Aspect: cellular component
Evidence codes: IEA electronic annotation; ISS sequence or structural similarity

A protein complex that mediates the insertion of multi-pass transmembrane proteins into endoplasmic reticulum (ER) membrane. Substrates enter via the lateral gate of the Sec61 translocon. The complex comprises the GEL subcomplex (composed of RAB5IF/OPTI and TMCO1), the BOS subcomplex (composed of NCLN/Nicalin, NOMO and TMEM147) and the PAT subcomplex (composed of WDR83OS/Asterix and CCDC47).

Genes annotated directly (4):
- ccdc47 (coiled-coil domain containing 47): part of, ISS
- ncln (nicalin): part of, ISS
- nomo (nodal modulator): part of, IEA
- tmco1 (transmembrane and coiled-coil domains 1): part of, ISS

Identifier: GO:0160064
Synonyms: MPT complex
Parent terms: is a ER membrane insertion complex
